Gene list: PIP(16:0/22:5(4Z,7Z,10Z,13Z,16Z))
Species: Homo sapiens
Database: Harmonizome dataset HMDB Metabolites of Enzymes
Link: http://www.hmdb.ca/metabolites/HMDB09937
Set type: metabolite
Association: protein-metabolite associations by manual literature curation
Measurement: association by literature curation

Genes (80):
PITPNM3, PIK3C3, PIGZ, PIGA, ATP8A2, PITPNM2, PIGQ, PLCXD1, ATP8B3, PREX1, ATP10B, CAVIN2, PIK3CD, PTDSS1, PLCB3, PIGN, PLA1A, PLSCR5, PIGS, ATP10D, PIGT, PIGO, PIP4P2, PIGW, ATP11B,
PIGY, ATP10A, PLCH1, ATP8B4, PLCE1, PIGC, PIK3CA, PLCXD2, PLCD1, PTEN, PIGB, ACAP1, PLCZ1, PIK3CB, PISD, PITPNA, INPPL1, PIP4P1, PLEKHA8, PLTP, PTDSS2, PIGL, PLCD3, PIGG, PLCD4,
ATP8B1, PLCXD3, PLCG1, ATP8B2, PIGV, PIGX, ATP9A, PLCG2, PLCH2, PIGH, PIGU, PIGM, PITPNC1, PLSCR4, PIK3CG, PLCB4, ATP11A, PITPNM1, PLCB1, ATP8A1, PIGF, PITPNB, ATP11C, PLSCR1, PLSCR2,
INPP5D, PLCB2, ASAP1, TPTE2, PLSCR3
